GO term: alpha-actinin binding
Species: Sus scrofa
Database: Gene Ontology annotations
Description: Binding to alpha-actinin, one of a family of proteins that cross-link F-actin as antiparallel homodimers. Alpha-actinin has a molecular mass of 93-103 KDa; at the N-terminus there are two calponin homology domains, at the C-terminus there are two EF-hands. These two domains are connected by the rod domain. This domain is formed by triple-helical spectrin repeats.
Identifier: GO:0051393
Parent terms: is a actinin binding
Child terms with annotated genes: muscle alpha-actinin binding (10)
Aspect: molecular function
Evidence codes: IEA electronic annotation

Genes annotated directly: enables, IEA (9):
XIRP2, SYNPO2, MAGI1, PDLIM4, PKD2L1, LRRC10, RARA, PTPRT, CACNA1C

Further genes annotated to more specific terms (7):
- MYPN (myopalladin)
- NRAP (nebulin related anchoring protein)
- PDLIM1 (PDZ and LIM domain 1)
- PDLIM2 (PDZ and LIM domain 2)
- PDLIM3 (PDZ and LIM domain 3)
- PDLIM5 (PDZ and LIM domain 5)
- PDLIM7 (PDZ and LIM domain 7)
